Organism: Mus musculus
Source: Gene Ontology annotations
Aspect: molecular function
Evidence codes: IBA biological aspect of ancestor; IDA direct assay; IEA electronic annotation; IMP mutant phenotype; ISO sequence orthology; ISS sequence or structural similarity

Genes annotated directly (18):
- A4gnt (alpha-1,4-N-acetylglucosaminyltransferase): enables, IMP PMID:22307328; ISO; IBA; IEA
- B3gnt3 (UDP-GlcNAc:betaGal beta-1,3-N-acetylglucosaminyltransferase 3): enables, IEA
- B3gnt4 (UDP-GlcNAc:betaGal beta-1,3-N-acetylglucosaminyltransferase 4): enables, IEA
- B3gnt6 (UDP-GlcNAc:betaGal beta-1,3-N-acetylglucosaminyltransferase 6): enables, IEA
- B3gnt7 (UDP-GlcNAc:betaGal beta-1,3-N-acetylglucosaminyltransferase 7): enables, ISS; IEA; ISO; ISS PMID:12061784
- Ext2 (exostosin glycosyltransferase 2): contributes to, IEA; ISO | enables, IDA PMID:10639137; IBA
- Gcnt2 (glucosaminyl (N-acetyl) transferase 2): enables, IDA PMID:12670491; IBA
- Gcnt3 (glucosaminyl (N-acetyl) transferase 3, mucin type): enables, ISO; IBA
- Hexa (hexosaminidase A): enables, IEA; ISO
- Hexb (hexosaminidase B): enables, IEA; ISO
- Mgat1: enables, IDA PMID:1421759; IMP PMID:8290590; IEA
- Mgat4a: enables, IDA PMID:20015870; IBA; IEA
- Mgat4b: enables, IDA PMID:20015870; IBA; IEA
- Mgat4c (MGAT4 family, member C): enables, IBA; IEA
- Mgat4e (MGAT4 family, member E): enables, IBA; IEA
- Mgat5: enables, IMP PMID:14561752
- Pomgnt1 (protein O-linked mannose beta 1,2-N-acetylglucosaminyltransferase): enables, IEA; ISS; ISO
- Pomgnt2 (protein O-linked mannose beta 1,4-N-acetylglucosaminyltransferase 2): enables, IMP (part of protein O-linked glycosylation) PMID:24256719; ISS; IEA; ISO; 1 more

Genes annotated directly: enables, IBA (7):
Gcnt7, Ext1, B3glct, Extl1, Mgat4d, Gcnt4, Mgat4f

Further genes annotated to more specific terms (20):
Alg13 B3gnt2 B3gnt5 B3gnt8 Eogt Extl2 Extl3 Gcnt1 Glt28d2 Lfng Mfng Mgat2 Mgat3 Mgat5b Ogt Piga Pigp Pigq Pigyl Rfng

GO term: acetylglucosaminyltransferase activity
Catalysis of the transfer of an N-acetylglucosaminyl residue from UDP-N-acetyl-glucosamine to a sugar.
Identifier: GO:0008375
Synonyms: GlcNAc transferase activity
Parent terms: is a UDP-glycosyltransferase activity; is a hexosyltransferase activity
Child terms with annotated genes: glucuronyl-galactosyl-proteoglycan 4-alpha-N-acetylglucosaminyltransferase activity (2); alpha-1,3-mannosylglycoprotein 2-beta-N-acetylglucosaminyltransferase activity (1); beta-1,3-galactosyl-O-glycosyl-glycoprotein beta-1,6-N-acetylglucosaminyltransferase activity (3); beta-1,4-mannosylglycoprotein 4-beta-N-acetylglucosaminyltransferase activity (1); N-acetylglucosaminyldiphosphodolichol N-acetylglucosaminyltransferase activity (2); N-acetyllactosaminide beta-1,6-N-acetylglucosaminyltransferase activity (2); alpha-1,3-mannosylglycoprotein 4-beta-N-acetylglucosaminyltransferase activity (3); alpha-1,6-mannosylglycoprotein 2-beta-N-acetylglucosaminyltransferase activity (1); N-acetyllactosaminide beta-1,3-N-acetylglucosaminyltransferase activity (5); protein N-acetylglucosaminyltransferase activity (1); phosphatidylinositol N-acetylglucosaminyltransferase activity (4); alpha-1,6-mannosylglycoprotein 6-beta-N-acetylglucosaminyltransferase activity (2); O-fucosylpeptide 3-beta-N-acetylglucosaminyltransferase activity (3); heparan sulfate N-acetylglucosaminyltransferase activity (1); beta-1,3-galactosyl-O-glycosyl-glycoprotein beta-1,3-N-acetylglucosaminyltransferase activity (2); acetylgalactosaminyl-O-glycosyl-glycoprotein beta-1,3-N-acetylglucosaminyltransferase activity (1); acetylgalactosaminyl-O-glycosyl-glycoprotein beta-1,6-N-acetylglucosaminyltransferase activity (1); lactosylceramide 1,3-N-acetyl-beta-D-glucosaminyltransferase activity (1); glucuronosyl-N-acetylglucosaminyl-proteoglycan 4-alpha-N-acetylglucosaminyltransferase activity (3); protein O-acetylglucosaminyltransferase activity (3)
